GO term: tRNA methylthiolation
Species: Caenorhabditis elegans
Database: Gene Ontology annotations
Description: The addition of a methylthioether group (-SCH3) to a nucleotide in a tRNA molecule.
Identifier: GO:0035600
Parent terms: is a tRNA modification
Aspect: biological process
Evidence codes: IEA electronic annotation

Genes annotated directly (2):
- F25B5.5 (CDK5RAP1-like protein): involved in, IEA
- Y92H12BL.1 (TRAM domain-containing protein;Threonylcarbamoyladenosine tRNA methylthiotransferase): involved in, IEA
